Gene set: Respiratory Chain Impairment in Cancer
Species: Homo sapiens
Database: Enrichr library Elsevier Pathway Collection
Set type: genes taking part in a curated pathway
Resource: http://www.transgene.ru/disease-pathways/

Genes (26):
MT-ND2, MT-ND4, MT-ND6, MT-CO1, SNAI1, MT-ND5, MT-ATP6, MT-CYB, SCO2, COXFA4L2, TP53, MT-ATP8, MT-TL1, HIF1A, MT-ND4L, MT-ND1, COX6C, COX7C, MT-CO3, MT-ND3, MT-CO2, EPAS1, COX7A1, RPTOR, MTOR,
MLST8
